Curated Gene Ontology annotations of one organism (part 3 of 4)
Evidence codes: EXP inferred from experiment; IC inferred by curator; IDA direct assay; IMP mutant phenotype; IPI physical interaction; ISS sequence or structural similarity; ND no data

immune response involved in response to exogenous dsRNA (biological process, GO:1902615)
- IFNA1: involved in, IMP PMID:19063917
- DHX58: involved in, ISS

innate immune response (biological process, GO:0045087)
- B2MG: involved in, ISS
- Q49TU5 (Cathelicidin antimicrobial peptide): involved in, IMP PMID:21858109
- B2m: involved in, ISS
- IFNA2: involved in, IMP PMID:18466972
- H2A: involved in, ISS
- LOC100136453 (Cathelicidin precursor): involved in, IMP PMID:21858109
- DHX58: involved in, ISS

intracellular iron ion homeostasis (biological process, GO:0006879)
- fbxl5: involved in, ISS

intracellular protein localization (biological process, GO:0008104)
- lamtor2: involved in, ISS

intraciliary retrograde transport (biological process, GO:0035721)
- ift43b: involved in, ISS
- ift43a: involved in, ISS

intrinsic apoptotic signaling pathway in response to DNA damage (biological process, GO:0008630)
- CRIP1: involved in, ISS

lauric acid metabolic process (biological process, GO:0048252)
- CP2M1: involved in, ISS

leukocyte activation (biological process, GO:0045321)
- CD40L: involved in, IMP PMID:22889889

leukocyte chemotaxis (biological process, GO:0030595)
- SBDS: involved in, ISS
- gpr183: involved in, ISS

leukocyte migration involved in inflammatory response (biological process, GO:0002523)
- MIP2A (Chemokine interleukin-8-like domain-containing protein): involved in, ISS
- IL8 (Chemokine interleukin-8-like domain-containing protein): involved in, ISS

lipid hydroxylation (biological process, GO:0002933)
- CP2M1: involved in, ISS

liver development (biological process, GO:0001889)
- D6BP01: involved in, IDA PMID:20840870

long-chain fatty acid biosynthetic process (biological process, GO:0042759)
- ELOVL5: involved in, IMP (has input all-cis-octadeca-6,9,12,15-tetraenoic acid; has output icosatetraenoic acid; has input gamma-linolenic acid; has output all-cis-icosa-8,11,14-trienoic acid; has input icosapentaenoic acid) PMID:15549653; involved in, IMP (has input all-cis-octadeca-6,9,12,15-tetraenoic acid; has output icosatetraenoic acid; has input gamma-linolenic acid; has output all-cis-icosa-8,11,14-trienoic acid; has input icosapentaenoic acid) PMID:19184219
- ELOVL2: involved in, IMP (has input all-cis-octadeca-6,9,12,15-tetraenoic acid; has output icosatetraenoic acid; has input gamma-linolenic acid; has output all-cis-icosa-8,11,14-trienoic acid; has input icosapentaenoic acid) PMID:19184219

lysosome organization (biological process, GO:0007040)
- aktip: involved in, ISS

mRNA cis splicing, via spliceosome (biological process, GO:0045292)
- ncbp2: involved in, ISS

mRNA export from nucleus (biological process, GO:0006406)
- ncbp1: involved in, ISS
- fyttd1: involved in, ISS

mRNA splicing, via spliceosome (biological process, GO:0000398)
- eif4a3: involved in, ISS
- rbm8a: involved in, ISS

magnesium ion homeostasis (biological process, GO:0010960)
- LOC106607462: involved in, ISS
- gh: involved in, ISS
- LOC100136588: involved in, ISS

maturation of 5.8S rRNA from tricistronic rRNA transcript (SSU-rRNA, 5.8S rRNA, LSU-rRNA) (biological process, GO:0000466)
- pes1: involved in, ISS
- wdr12: involved in, ISS

maturation of LSU-rRNA from tricistronic rRNA transcript (SSU-rRNA, 5.8S rRNA, LSU-rRNA) (biological process, GO:0000463)
- pes1: involved in, ISS
- wdr12: involved in, ISS

mitochondrial respiratory chain complex I assembly (biological process, GO:0032981)
- lyrm2: involved in, ISS

mitochondrial translation (biological process, GO:0032543)
- tsfm: involved in, ISS

mitochondrial translational termination (biological process, GO:0070126)
- mrpl58: involved in, ISS

mitotic G2 DNA damage checkpoint signaling (biological process, GO:0007095)
- brcc3: involved in, ISS
- abraxas1: involved in, ISS

mitotic cell cycle (biological process, GO:0000278)
- ensa: involved in, ISS

mitotic metaphase chromosome alignment (biological process, GO:0007080)
- ska2: involved in, ISS

mitotic sister chromatid segregation (biological process, GO:0000070)
- ran: involved in, ISS
- ska2: involved in, ISS

mitotic spindle organization (biological process, GO:0007052)
- SBDS: involved in, ISS

myelination (biological process, GO:0042552)
- EI2BE: involved in, ISS

negative regulation of DNA-templated transcription (biological process, GO:0045892)
- zgpat: involved in, ISS

negative regulation of P-type sodium:potassium-exchanging transporter activity (biological process, GO:1903407)
- Q9YHU8 (Nitric oxide synthase, inducible): involved in, IDA (occurs in gill filament; occurs in ionocyte) PMID:15767302
- O93460: involved in, IDA (occurs in gill filament; occurs in gill lamella; occurs in ionocyte) PMID:15767302

negative regulation of endocytosis (biological process, GO:0045806)
- CD40L: involved in, IMP (occurs in leukocyte; occurs in head kidney) PMID:22889889

negative regulation of epidermal growth factor-activated receptor activity (biological process, GO:0007175)
- zgpat: involved in, ISS

negative regulation of ferroptosis (biological process, GO:0110076)
- P49946 (Ferritin, heavy subunit): involved in, ISS

negative regulation of gene expression (biological process, GO:0010629)
- D2D0D7: involved in, ISS
- MyD88: involved in, IDA PMID:21990356
- B7SVJ4 (Interferon a3-like): involved in, ISS
- ifng: involved in, ISS
- IFNA2: involved in, ISS
- IFNA1: involved in, IMP PMID:24582990
- A0A0A7MA29: involved in, IDA (part of cellular response to prostaglandin E stimulus) PMID:25837516
- prl: involved in, ISS
- myd88: involved in, IDA PMID:21990356
- PKZ: involved in, IDA PMID:18076653

negative regulation of growth (biological process, GO:0045926)
- D6BP01: involved in, IDA PMID:20840870

negative regulation of oxidative phosphorylation (biological process, GO:0090324)
- etfrf1: involved in, ISS

negative regulation of receptor signaling pathway via JAK-STAT (biological process, GO:0046426)
- S5RA51: involved in, IMP PMID:23872231
- SOCS1: involved in, IMP PMID:24582990

negative regulation of type I interferon-mediated signaling pathway (biological process, GO:0060339)
- SOCS2a: involved in, IMP PMID:24582990
- CISH: involved in, IMP PMID:24582990
- SOCS2b: involved in, IMP PMID:24582990
- SOCS1: involved in, IMP PMID:24582990

negative regulation of type II interferon-mediated signaling pathway (biological process, GO:0060336)
- SOCS2b: involved in, IMP PMID:24582990
- SOCS1: involved in, IMP PMID:24582990

negative regulation of viral life cycle (biological process, GO:1903901)
- ifng: involved in, IDA (occurs in leukocyte; occurs in head kidney) PMID:20573808

negative regulation of viral process (biological process, GO:0048525)
- IFNA2: involved in, IMP PMID:18466972
- mavs: involved in, IMP PMID:19576240
- D1GEL4: involved in, IMP PMID:19576240

negative regulation of viral translation (biological process, GO:1904972)
- B7SVK1: involved in, IDA (occurs in obsolete cell; part of head kidney) PMID:23973914
- B7SVK0: involved in, IDA (occurs in obsolete cell; part of head kidney) PMID:23973914
- B7SVJ8: involved in, IDA (occurs in obsolete cell; part of head kidney) PMID:23973914
- IFNA1: involved in, IDA (occurs in leukocyte; occurs in head kidney) PMID:20573808; involved in, IDA (occurs in obsolete cell; part of head kidney) PMID:23973914
- LOC123741673: involved in, IDA (occurs in obsolete cell; part of head kidney) PMID:23973914
- K4L8I3: involved in, IDA (occurs in obsolete cell; part of head kidney) PMID:23973914
- LOC123723647: involved in, IDA (occurs in obsolete cell; part of head kidney) PMID:23973914
- LOC123741677: involved in, IDA (occurs in obsolete cell; part of head kidney) PMID:23973914
- K4LAX8: involved in, IDA (occurs in obsolete cell; part of head kidney) PMID:23973914

nervous system development (biological process, GO:0007399)
- TPP1: involved in, ISS

nuclear-transcribed mRNA catabolic process, nonsense-mediated decay (biological process, GO:0000184)
- pym1b: involved in, ISS
- smg9 (Nonsense-mediated mRNA decay factor SMG9): involved in, ISS
- pnrc2: involved in, ISS
- pym1a: involved in, ISS

oligodendrocyte development (biological process, GO:0014003)
- EI2BE: involved in, ISS
- EI2BG: involved in, ISS

oligosaccharide metabolic process (biological process, GO:0009311)
- AGAL: involved in, ISS

opsonization (biological process, GO:0008228)
- AJL2: involved in, IDA (occurs in head kidney; occurs in macrophage) PMID:10390056

osteoclast differentiation (biological process, GO:0030316)
- gpr183: involved in, ISS

peptide catabolic process (biological process, GO:0043171)
- TPP1: involved in, ISS

peptidyl-lysine monomethylation (biological process, GO:0018026)
- setd6: involved in, ISS

peptidyl-serine autophosphorylation (biological process, GO:0036289)
- PKZ: involved in, IDA PMID:18076653

peptidyl-tyrosine autophosphorylation (biological process, GO:0038083)
- S5RRC4: involved in, IMP PMID:23872231

phagocytosis, engulfment (biological process, GO:0006911)
- AJL2: involved in, IDA (occurs in head kidney; occurs in macrophage) PMID:10390056

phosphorylation (biological process, GO:0016310)
- tollip: involved in, ISS

photoperiodism (biological process, GO:0009648)
- LOC106607462: involved in, IDA PMID:8138121; involved in, IDA PMID:10882545
- gh: involved in, IDA PMID:8138121; involved in, IDA PMID:10882545
- LOC100136588: involved in, IDA PMID:8138121; involved in, IDA PMID:10882545

phototransduction, visible light (biological process, GO:0007603)
- O13018 (Vertebrate ancient opsin): involved in, IDA PMID:9665123

positive regulation of BMP signaling pathway (biological process, GO:0030513)
- fbxl15: involved in, ISS

positive regulation of DNA repair (biological process, GO:0045739)
- brcc3: involved in, ISS
- abraxas1: involved in, ISS

positive regulation of DNA-templated transcription (biological process, GO:0045893)
- eny2-2: involved in, ISS
- kdm8: involved in, ISS
- TLR9: involved in, IMP PMID:23452377
- eny2-1: involved in, ISS
- hnf1a (Hepatocyte nuclear factor 1-alpha): involved in, ISS

positive regulation of ERK1 and ERK2 cascade (biological process, GO:0070374)
- gpr183: involved in, ISS

positive regulation of NLRP3 inflammasome complex assembly (biological process, GO:1900227)
- brcc3: involved in, ISS

positive regulation of RNA export from nucleus (biological process, GO:0046833)
- ncbp2: involved in, ISS

positive regulation of TOR signaling (biological process, GO:0032008)
- lamtor2: involved in, ISS

positive regulation of TORC1 signaling (biological process, GO:1904263)
- lamtor2: involved in, ISS

positive regulation of androgen secretion (biological process, GO:2000836)
- Q9W6Q7: involved in, ISS

positive regulation of canonical Wnt signaling pathway (biological process, GO:0090263)
- rnf146: involved in, ISS

positive regulation of cytokine production involved in inflammatory response (biological process, GO:1900017)
- TRYP: involved in, IMP PMID:18400242

positive regulation of estradiol secretion (biological process, GO:2000866)
- Q9W6Q7: involved in, ISS

positive regulation of gene expression (biological process, GO:0010628)
- CRFa: involved in, IMP (occurs in head kidney; occurs in spleen) PMID:22578983
- Q9W6Q7: involved in, ISS
- D2D0D7: involved in, IDA PMID:25128593; involved in, IMP PMID:25379383
- Eomes (T-box domain-containing protein): involved in, IMP (occurs in spleen; occurs in lymphocyte) PMID:23409078
- C6KE15: involved in, ISS
- MyD88: involved in, IDA PMID:21990356
- STAT1: involved in, IMP PMID:25379383
- STAT1a: involved in, IMP PMID:25379383
- B7SVJ4: involved in, ISS
- IL21A (Interleukin-21): involved in, ISS
- B7SVK1: involved in, IMP PMID:25379383
- ifng: involved in, IDA (occurs in leukocyte; occurs in head kidney) PMID:20573808; involved in, IDA PMID:25128593; involved in, IMP PMID:25379383
- X2KK07: involved in, IMP PMID:25379383
- IFNA2: involved in, IDA PMID:25128593; involved in, IMP PMID:18466972; involved in, ISS
- A7LH49: involved in, IMP PMID:25379383
- STAT3: involved in, IMP PMID:25379383
- X2KN52: involved in, IMP PMID:25379383
- IFNA1: involved in, IDA (occurs in leukocyte; occurs in head kidney) PMID:20573808; involved in, IDA PMID:20353564; involved in, IDA (occurs in obsolete cell; part of head kidney) PMID:23973914
- IRF9: involved in, IMP PMID:25379383
- CD40L: involved in, IMP (occurs in head kidney; occurs in leukocyte) PMID:22889889
- prl: involved in, IDA PMID:27025311; involved in, IDA (occurs in macrophage; part of head kidney) PMID:23548829
- J7F588 (Interleukin): involved in, ISS
- PE2R4: involved in, IDA (part of cellular response to prostaglandin E stimulus) PMID:25837516
- STAT2: involved in, IMP PMID:25379383
- myd88: involved in, IDA PMID:21990356
- mavs: involved in, IMP PMID:19576240
- D1GEL4: involved in, IMP PMID:19576240
- LOC123723647: involved in, IMP PMID:25379383
- LOC123741677: involved in, IMP PMID:25379383
- D6BP01: involved in, IDA (occurs in brain) PMID:20840870
- K4LAX8: involved in, IMP PMID:25379383

positive regulation of interleukin-8 production (biological process, GO:0032757)
- Q49TU5: acts upstream of or within positive effect, IMP PMID:21858109
- TRYP: involved in, IMP PMID:18400242
- LOC100136453: acts upstream of or within positive effect, IMP PMID:21858109

positive regulation of leukocyte proliferation (biological process, GO:0070665)
- prl: involved in, ISS

positive regulation of lysozyme activity (biological process, GO:1903592)
- prl: involved in, IDA (occurs in head kidney; occurs in phagocyte) PMID:23420569

positive regulation of neutrophil migration (biological process, GO:1902624)
- MIP2A: involved in, ISS
- IL8: involved in, ISS

positive regulation of phagocytosis (biological process, GO:0050766)
- LOC106607462: involved in, ISS
- CRFa: involved in, IMP (occurs in leukocyte) PMID:22578983
- gh: involved in, ISS
- prl: involved in, IDA (occurs in head kidney; occurs in phagocyte) PMID:23420569; involved in, ISS
- LOC100136588: involved in, ISS

positive regulation of protein localization to nucleus (biological process, GO:1900182)
- prl: involved in, IDA PMID:27025311

positive regulation of reactive oxygen species biosynthetic process (biological process, GO:1903428)
- CRFa: involved in, IMP (occurs in leukocyte) PMID:22578983
- prl: involved in, IDA (occurs in macrophage; part of head kidney) PMID:23548829

positive regulation of receptor signaling pathway via JAK-STAT (biological process, GO:0046427)
- D2D0D7: involved in, ISS
- B7SVK1: involved in, IMP PMID:23872231
- ifng: involved in, ISS
- IFNA1: involved in, IMP PMID:23872231
- LOC123723647: involved in, IMP PMID:23872231
- LOC123741677: involved in, IMP PMID:23872231
- K4LAX8: involved in, IMP PMID:23872231

positive regulation of respiratory burst (biological process, GO:0060267)
- prl: involved in, IDA (occurs in macrophage; part of head kidney) PMID:23548829

positive regulation of superoxide anion generation (biological process, GO:0032930)
- LOC106607462: involved in, ISS
- gh: involved in, ISS
- MIP2A: involved in, ISS
- prl: involved in, IDA (occurs in head kidney; occurs in phagocyte) PMID:23420569; involved in, ISS
- LOC100136588: involved in, ISS
- IL8: involved in, ISS

positive regulation of transcription by RNA polymerase II (biological process, GO:0045944)
- IRF-3: involved in, IMP (has input UniProtKB:Q6XQG7) PMID:20494444
- IRF2: involved in, IMP (has input UniProtKB:Q6XQG7) PMID:20494444
- IRF-2: involved in, IMP (has input UniProtKB:Q6XQG7) PMID:20494444
- IRF3: involved in, IMP (has input UniProtKB:Q6XQG7) PMID:20494444
- IRF-7B: involved in, IMP (has input UniProtKB:Q6XQG7) PMID:20494444
- IRF1: involved in, IMP (has input UniProtKB:Q6XQG7) PMID:20494444
- IRF-1: involved in, IMP (has input UniProtKB:Q6XQG7) PMID:20494444

positive regulation of translation (biological process, GO:0045727)
- pym1b: involved in, ISS
- pym1a: involved in, ISS

positive regulation of type I interferon production (biological process, GO:0032481)
- rig-I: involved in, IMP PMID:19474100
- mavs: involved in, IMP PMID:19474100
- D1GEL4: involved in, IMP PMID:19474100

progesterone metabolic process (biological process, GO:0042448)
- CP3AR: involved in, ISS (occurs in caecum; occurs in liver)

prostaglandin biosynthetic process (biological process, GO:0001516)
- prxl2b (Prostamide/prostaglandin F synthase): involved in, ISS

proteasome-mediated ubiquitin-dependent protein catabolic process (biological process, GO:0043161)
- rbx1: involved in, ISS

protein K48-linked ubiquitination (biological process, GO:0070936)
- rnf146: involved in, ISS

protein K63-linked deubiquitination (biological process, GO:0070536)
- brcc3: involved in, ISS

protein K69-linked ufmylation (biological process, GO:1990592)
- ufm1: involved in, ISS

protein autoubiquitination (biological process, GO:0051865)
- rnf146: involved in, ISS

protein complex oligomerization (biological process, GO:0051259)
- mta (Metallothionein A): involved in, ISS
- LOC100136589 (Metallothionein): involved in, ISS

protein deubiquitination (biological process, GO:0016579)
- usp12: involved in, ISS

protein digestion (biological process, GO:0044256)
- TRYP: involved in, IDA (part of lumen of digestive tract) PMID:24194304

protein homooligomerization (biological process, GO:0051260)
- P86693: involved in, IDA PMID:10220069
- AJL2: involved in, IDA PMID:10390051; involved in, IDA PMID:21109028

protein import into nucleus (biological process, GO:0006606)
- ran: involved in, ISS

protein insertion into ER membrane by stop-transfer membrane-anchor sequence (biological process, GO:0045050)
- emc4: involved in, ISS

protein localization to Golgi apparatus (biological process, GO:0034067)
- ARL1: involved in, ISS

protein localization to lysosome (biological process, GO:0061462)
- glmp: involved in, ISS

protein localization to plasma membrane (biological process, GO:0072659)
- TMM27 (Collectrin-like domain-containing protein): involved in, IDA (has input UniProtKB:B5X4N9) PMID:27255547

protein maturation (biological process, GO:0051604)
- ciao1a: involved in, ISS
- ciao1b: involved in, ISS

protein monoubiquitination (biological process, GO:0006513)
- rbx1: involved in, ISS

protein neddylation (biological process, GO:0045116)
- rbx1: involved in, ISS

protein stabilization (biological process, GO:0050821)
- glmp: involved in, ISS

protein sumoylation (biological process, GO:0016925)
- sumo1 (Small ubiquitin-related modifier): involved in, ISS
- SUMO1 (Small ubiquitin-related modifier): involved in, ISS

protein targeting to ER (biological process, GO:0045047)
- SC61G (Protein transport protein Sec61 subunit gamma): involved in, ISS

protein ubiquitination (biological process, GO:0016567)
- rbx1: involved in, ISS
- fbxl15: involved in, ISS
- fbxl5: involved in, ISS

protein ufmylation (biological process, GO:0071569)
- ufm1: involved in, ISS
- ufc1 (Ubiquitin-fold modifier-conjugating enzyme 1): involved in, ISS

proteolysis (biological process, GO:0006508)
- TPP1: involved in, ISS

proton motive force-driven ATP synthesis (biological process, GO:0015986)
- mt-atp6: involved in, ISS

proton transmembrane transport (biological process, GO:1902600)
- mt-atp6: involved in, ISS

rRNA processing (biological process, GO:0006364)
- SBDS: involved in, ISS

reelin-mediated signaling pathway (biological process, GO:0038026)
- pafah1b1-2: involved in, ISS
- pafah1b1-1: involved in, ISS

regulation of alternative mRNA splicing, via spliceosome (biological process, GO:0000381)
- eif4a3: involved in, ISS
- rbm8a: involved in, ISS
- magoh: involved in, ISS

regulation of appetite (biological process, GO:0032098)
- pter: involved in, ISS

regulation of astrocyte chemotaxis (biological process, GO:2000458)
- gpr183: involved in, ISS

regulation of autophagy (biological process, GO:0010506)
- cisd2b: involved in, ISS
- cisd2a: involved in, ISS

regulation of cell cycle (biological process, GO:0051726)
- pes1: involved in, ISS
- wdr12: involved in, ISS

regulation of cell growth (biological process, GO:0001558)
- lamtor2: involved in, ISS

regulation of immunoglobulin production (biological process, GO:0002637)
- LOC106607462: involved in, ISS
- gh: involved in, ISS
- prl: involved in, ISS
- LOC100136588: involved in, ISS

regulation of inflammatory response (biological process, GO:0050727)
- setd6: involved in, ISS

regulation of microtubule polymerization or depolymerization (biological process, GO:0031110)
- ska2: involved in, ISS

relaxation of vascular associated smooth muscle (biological process, GO:0060087)
- Q78AW6: involved in, IDA (occurs in efferent portion of pharyngeal arch artery) PMID:9724061
- Q9YGJ1: involved in, IDA (occurs in efferent portion of pharyngeal arch artery) PMID:9724061

respiratory burst involved in defense response (biological process, GO:0002679)
- AJL2: involved in, IDA (occurs in head kidney; occurs in macrophage) PMID:10390056

response to aromatase inhibitor (biological process, GO:0061477)
- Q9W6Q7: involved in, IDA (occurs in pituitary gland) PMID:19345741
- Q9W6Q8: involved in, IDA (occurs in pituitary gland) PMID:19345741

response to bacterium (biological process, GO:0009617)
- P86693: involved in, IDA PMID:10220069

response to cadmium ion (biological process, GO:0046686)
- mta: involved in, ISS
- LOC100136589: involved in, ISS

response to copper ion (biological process, GO:0046688)
- mta: involved in, ISS; involved in, ISS (occurs in gill filament; occurs in gill lamella)
- C6KE15: involved in, ISS (occurs in gill filament; occurs in gill lamella)
- mtb (Metallothionein B): involved in, ISS (occurs in gill filament; occurs in gill lamella)
- LOC100136589: involved in, ISS; involved in, ISS (occurs in gill filament; occurs in gill lamella)
- LOC100136581 (Metallothionein): involved in, ISS (occurs in gill filament; occurs in gill lamella)
- MTA (Metallothionein): involved in, ISS (occurs in gill filament; occurs in gill lamella)

response to cortisol (biological process, GO:0051414)
- C6KE15: involved in, ISS
- B0S4R3: involved in, IDA (occurs in gill) PMID:20702795
- AT1A1: involved in, IDA (occurs in gill) PMID:20702795
- MALD2: involved in, ISS (occurs in gill; occurs in epithelium)
- B0S4R4: involved in, IDA (occurs in gill) PMID:20702795

response to endoplasmic reticulum stress (biological process, GO:0034976)
- EI2BE: involved in, ISS
- ufm1: involved in, ISS
- ufc1: involved in, ISS

response to estradiol (biological process, GO:0032355)
- GHR1: involved in, IDA PMID:22906423
- A4GUE7: involved in, IDA (part of blood plasma) PMID:22906423
- Q3Y4E0: involved in, IDA PMID:22906423
- insulin-like growth factor I: involved in, IDA (part of blood plasma) PMID:22906423
- esr1: involved in, ISS
- gh: involved in, IDA PMID:22906423
- LOC100136588: involved in, IDA PMID:22906423
- ESR1: involved in, ISS

response to estrogen (biological process, GO:0043627)
- U5KQR2: involved in, ISS (occurs in liver)
- hsp90 beta: involved in, ISS (occurs in liver)

response to fatty acid (biological process, GO:0070542)
- MALD2: involved in, ISS (occurs in epithelium; occurs in gill)

response to follicle-stimulating hormone (biological process, GO:0032354)
- fsh-R: involved in, IMP PMID:19442667
- TSHR: involved in, IMP PMID:19442667

response to food (biological process, GO:0032094)
- LOC106607462: involved in, IDA PMID:16861022
- TRYP: involved in, IDA (occurs in pancreas; occurs in caecum; occurs in pylorus) PMID:24194304
- gh: involved in, IDA PMID:16861022
- LOC100136588: involved in, IDA PMID:16861022

response to growth hormone (biological process, GO:0060416)
- B0S4R3: involved in, IDA (occurs in gill) PMID:20702795
- B0S4R4: involved in, IDA (occurs in gill) PMID:20702795

response to heat (biological process, GO:0009408)
- EI2BE: involved in, ISS
- Q9YHU8: involved in, IDA (occurs in myocardial compact layer) PMID:24581386

response to hypoxia (biological process, GO:0001666)
- HEM0: involved in, ISS

response to ionizing radiation (biological process, GO:0010212)
- inip: involved in, ISS
- brcc3: involved in, ISS
- abraxas1: involved in, ISS

response to light stimulus (biological process, GO:0009416)
- gh: involved in, IDA (occurs in pituitary gland) PMID:20171221
- LOC100136588: involved in, IDA (occurs in pituitary gland) PMID:20171221

response to lipopolysaccharide (biological process, GO:0032496)
- P86693: involved in, IDA PMID:10220069
- Q9DD55: involved in, IDA (occurs in head kidney; occurs in macrophage; happens during response to protozoan) PMID:11271600

response to luteinizing hormone (biological process, GO:0034699)
- lh-R: involved in, IMP PMID:19442667
- fsh-R: involved in, IMP PMID:19442667
- TSHR: involved in, IMP PMID:19442667

response to mechanical stimulus (biological process, GO:0009612)
- Q78AW6: involved in, IDA (occurs in cardiac ventricle) PMID:9724061
- Q9YGJ1: involved in, IDA (occurs in cardiac ventricle) PMID:9724061

response to mercury ion (biological process, GO:0046689)
- mta: involved in, ISS
- LOC100136589: involved in, ISS

response to peptide hormone (biological process, GO:0043434)
- p47phox: involved in, IDA (occurs in macrophage; part of head kidney) PMID:23548829
- SPD2A: involved in, IDA (occurs in macrophage; part of head kidney) PMID:23548829
- SPD2B (SH3 and PX domain-containing protein 2B): involved in, ISS
- IRF1: involved in, IDA (occurs in macrophage; part of head kidney) PMID:23548829
- IRF-1: involved in, IDA (occurs in macrophage; part of head kidney) PMID:23548829

response to salt stress (biological process, GO:0009651)
- aqp8ab: involved in, IDA (occurs in membrane; occurs in caecum; occurs in jejunum; occurs in membrane) PMID:23868847

response to starvation (biological process, GO:0042594)
- LOC106607462: involved in, IDA PMID:16861022
- GHRL-2: involved in, IDA PMID:20878468
- A4GUE7: involved in, IDA PMID:16861022
- TRYP: involved in, IDA (occurs in pancreas; occurs in caecum; occurs in pylorus) PMID:24194304
- IGF-II: involved in, IDA PMID:16861022
- insulin-like growth factor I: involved in, IDA PMID:16861022
- gh: involved in, IDA PMID:16861022
- A4GUE9: involved in, IDA PMID:16861022
- LOC100136588: involved in, IDA PMID:16861022
- GHRL-1: involved in, IDA PMID:20878468

response to steroid hormone (biological process, GO:0048545)
- Q9W6Q7: involved in, IDA (occurs in pituitary gland) PMID:19345741
- Q9W6Q8: involved in, IDA (occurs in pituitary gland) PMID:19345741
- GTHB2: involved in, IDA (occurs in pituitary gland) PMID:19345741

response to temperature stimulus (biological process, GO:0009266)
- IGFBP-1B1: involved in, IDA PMID:26144599

response to testosterone (biological process, GO:0033574)
- Q9W6Q7: involved in, IDA (occurs in pituitary gland) PMID:19345741
- Q9W6Q8: involved in, IDA (occurs in pituitary gland) PMID:19345741
- GTHB2: involved in, IDA (occurs in pituitary gland) PMID:19345741

response to toxic substance (biological process, GO:0009636)
- PCNA: involved in, IDA (occurs in intestine) PMID:19309504

response to type I interferon (biological process, GO:0034340)
- Q98991: involved in, IDA (occurs in liver; occurs in heart) PMID:24996122
- Q98992: involved in, IDA (occurs in liver; occurs in heart) PMID:24996122
- mx1: involved in, IDA (occurs in liver; occurs in heart) PMID:24996122
- Q29W12: involved in, IDA (occurs in liver; occurs in heart) PMID:24996122
- UBIL: involved in, IDA (occurs in liver; occurs in heart) PMID:24996122

response to virus (biological process, GO:0009615)
- B2MG: involved in, ISS
- B2m: involved in, ISS

response to zinc ion (biological process, GO:0010043)
- mta: involved in, ISS
- LOC100136589: involved in, ISS
- CRIP1: involved in, ISS

reticulophagy (biological process, GO:0061709)
- ufm1: involved in, ISS
- ufc1: involved in, ISS

retrograde transport, endosome to Golgi (biological process, GO:0042147)
- ARL1: involved in, ISS

ribosomal small subunit assembly (biological process, GO:0000028)
- eral1: involved in, ISS

ribosomal small subunit biogenesis (biological process, GO:0042274)
- rps3a: involved in, ISS

Organism: Salmo salar
